Organism: Mus musculus
Source: Gene Ontology annotations
Aspect: biological process
Evidence codes: IBA biological aspect of ancestor; IDA direct assay; IEA electronic annotation; IMP mutant phenotype; ISO sequence orthology

Genes annotated directly (10):
- Aldh18a1 (aldehyde dehydrogenase 18 family, member A1): involved in, IDA PMID:4193185
- Gls (glutaminase): acts upstream of or within, IMP PMID:16641247 | involved in, IMP PMID:16641247; IDA PMID:22228304; IBA; IEA; 1 more
- Gls2 (glutaminase 2 (liver, mitochondrial)): involved in, IBA
- Glud1 (glutamate dehydrogenase 1): involved in, IDA PMID:4193185
- Got2 (glutamatic-oxaloacetic transaminase 2, mitochondrial): involved in, IDA PMID:4193185
- Oat (ornithine aminotransferase): involved in, IDA PMID:4193185
- Ppat (phosphoribosyl pyrophosphate amidotransferase): involved in, ISO
- Pycr1 (pyrroline-5-carboxylate reductase 1): involved in, IDA PMID:4193185; IEA
- Pycr2 (pyrroline-5-carboxylate reductase family, member 2): involved in, IDA PMID:4193185; IEA
- Pycr3 (pyrroline-5-carboxylate reductase 3): involved in, IDA PMID:4193185; IEA

GO term: L-glutamine catabolic process
The chemical reactions and pathways resulting in the breakdown of L-glutamine.
Identifier: GO:0006543
Synonyms: glutamine breakdown; glutamine catabolism; glutamine degradation
Parent terms: is a L-glutamine metabolic process; is a amino acid catabolic process; is a proteinogenic amino acid catabolic process
